Gene list: ganglioside catabolic process
Species: Homo sapiens
Database: Harmonizome dataset GO Biological Process Annotations 2023
Description: The chemical reactions and pathways resulting in the breakdown of ganglioside, a ceramide oligosaccharide carrying, in addition to other sugar residues, one or more sialic residues. (Gene Ontology, GO_0006689)
Link: http://amigo.geneontology.org/amigo/term/GO_0006689
Set type: biological process
Association: gene-biological process associations from curated gene annotations
Measurement: association by literature curation

Genes (7):
NEU1 GM2A HEXA NEU4 NEU2 NEU3 HEXB
